ACOT1 (Homo sapiens): relations recorded in curated interaction databases

ACOT1 interacts with AARS2 (BioGRID) [PMID 34079125]; ACAA2 (BioGRID) [PMID 31536960]; ACAD9 (BioGRID) [PMID 32877691]; ACOT2 (IntAct/BioGRID) [PMID 28514442, 33961781]; ACTC1 (BioGRID) [PMID 30890647]; AIFM1 (IntAct/BioGRID) [PMID 29568061, 34079125]; AK1 (BioGRID) [PMID 31536960]; AUH (BioGRID) [PMID 32877691]; AURKAIP1 (IntAct/BioGRID) [PMID 29568061]; C1QBP (BioGRID) [PMID 32877691]; C8orf82 (BioGRID) [PMID 32877691]; CA2 (BioGRID) [PMID 31536960]; CCDC90B (BioGRID) [PMID 32877691]; CFL1 (BioGRID) [PMID 31536960]; CFTR (IntAct) [PMID 36012204]; CHCHD1 (BioGRID) [PMID 32877691]; CLPP (BioGRID) [PMID 32628020]; CNP (BioGRID) [PMID 33961781]; COX14 (IntAct/BioGRID) [PMID 29568061]; COX15 (BioGRID) [PMID 32877691]; COX4I1 (IntAct/BioGRID) [PMID 29568061, 34079125]; COX8A (BioGRID) [PMID 34079125]; CRYZ (BioGRID) [PMID 32877691]; CS (BioGRID) [PMID 32877691, 34079125]; CXADR (BioGRID) [PMID 22939629].
ACOT1 interacts with DHX30 (BioGRID) [PMID 32877691]; DNAJA3 (BioGRID) [PMID 33957083]; DNAJC19 (BioGRID) [PMID 33957083]; EXD2 (BioGRID) [PMID 32877691]; FAHD2A (BioGRID) [PMID 31536960]; FASTKD2 (BioGRID) [PMID 32877691]; FASTKD3 (BioGRID) [PMID 32877691]; FASTKD5 (BioGRID) [PMID 32877691]; FGFR3 (IntAct/BioGRID) [PMID 35384245]; GATD3 (BioGRID) [PMID 32877691]; GFM1 (BioGRID) [PMID 32877691]; GFM2 (BioGRID) [PMID 32877691]; GRSF1 (BioGRID) [PMID 29395067, 32877691]; HHATL (BioGRID) [PMID 33961781]; HIBCH (BioGRID) [PMID 22939629]; HINT1 (BioGRID) [PMID 31536960]; HINT2 (BioGRID) [PMID 32877691]; HSCB (IntAct/BioGRID) [PMID 28380382, 33957083]; HSPA9 (BioGRID) [PMID 33957083]; HSPD1 (IntAct/BioGRID) [PMID 29568061]; IMMP1L (IntAct/BioGRID) [PMID 31617661]; IMMP2L (IntAct/BioGRID) [PMID 31617661]; KCNA10 (BioGRID) [PMID 33961781]; LCOR (IntAct) [PMID 35914814]; LGALS3 (BioGRID) [PMID 31536960].
ACOT1 interacts with LONP1 (BioGRID) [PMID 32877691]; LRPPRC (BioGRID) [PMID 32877691]; MCU (BioGRID) [PMID 32877691]; MCUB (BioGRID) [PMID 32877691]; MCUR1 (BioGRID) [PMID 32877691]; MDH2 (BioGRID) [PMID 32877691]; METTL15 (BioGRID) [PMID 32877691]; METTL17 (BioGRID) [PMID 32877691]; MGST3 (IntAct) [PMID 29568061]; MRM1 (BioGRID) [PMID 29568061]; MRPL11 (BioGRID) [PMID 32877691]; MRPL58 (BioGRID) [PMID 32877691]; MRPS12 (BioGRID) [PMID 32877691]; MRPS26 (BioGRID) [PMID 32877691]; MRRF (BioGRID) [PMID 32877691]; MTERF3 (BioGRID) [PMID 32877691]; MTFMT (BioGRID) [PMID 32877691]; MTG2 (BioGRID) [PMID 32877691]; MTIF2 (BioGRID) [PMID 32877691]; MTIF3 (BioGRID) [PMID 32877691]; MTNAP1 (BioGRID) [PMID 32877691]; MTRES1 (BioGRID) [PMID 32877691]; MTRF1 (BioGRID) [PMID 32877691]; MTRF1L (BioGRID) [PMID 32877691]; MTRFR (BioGRID) [PMID 32877691].
ACOT1 interacts with NGRN (BioGRID) [PMID 32877691]; NTRK1 (BioGRID) [PMID 25921289]; NUDT19 (BioGRID) [PMID 35831314]; OTC (BioGRID) [PMID 32877691]; PARK7 (BioGRID) [PMID 31536960]; PARL (IntAct/BioGRID) [PMID 31617661]; PATZ1 (BioGRID) [PMID 33961781]; PCNA (IntAct/BioGRID) [PMID 26496610]; PDHA1 (BioGRID) [PMID 34079125]; PDK1 (IntAct/BioGRID) [PMID 29568061]; PMPCA (BioGRID) [PMID 32877691]; PMPCB (BioGRID) [PMID 32877691]; PPIA (BioGRID) [PMID 31536960]; PRKN (BioGRID) [PMID 35256949]; RBM11 (IntAct) [PMID 35914814]; RCC1L (BioGRID) [PMID 32877691]; RHOA (BioGRID) [PMID 31871319]; RHOG (BioGRID) [PMID 31871319]; RPUSD3 (BioGRID) [PMID 32877691]; RPUSD4 (BioGRID) [PMID 32877691]; SCO1 (IntAct/BioGRID) [PMID 29568061]; SFXN1 (IntAct/BioGRID) [PMID 29568061]; SLC35A5 (BioGRID) [PMID 33961781]; SLIRP (BioGRID) [PMID 32877691]; SPG7 (BioGRID) [PMID 33961781].
ACOT1 interacts with SQSTM1 (BioGRID) [PMID 33545068]; SSBP1 (BioGRID) [PMID 32877691]; SURF1 (BioGRID) [PMID 32877691]; TACO1 (BioGRID) [PMID 32877691]; TBRG4 (BioGRID) [PMID 32877691]; TEFM (BioGRID) [PMID 32877691]; TFAM (BioGRID) [PMID 32877691]; TFAP2A (IntAct/BioGRID) [PMID 26186194, 28514442, 33961781]; TMEM70 (BioGRID) [PMID 32877691]; TMPRSS11E (BioGRID) [PMID 33961781]; TRAP1 (BioGRID) [PMID 34079125]; TRIM67 (BioGRID) [PMID 36215168]; TRMT61B (IntAct/BioGRID) [PMID 29568061]; TRUB2 (BioGRID) [PMID 32877691]; TSFM (BioGRID) [PMID 32877691]; TST (BioGRID) [PMID 31536960]; TUFM (BioGRID) [PMID 32877691]; TXN2 (BioGRID) [PMID 31536960]; VWA8 (BioGRID) [PMID 32877691]; ZFP69B (BioGRID) [PMID 33961781]; ZRANB1 (BioGRID) [PMID 35944360].